GO term: negative regulation of mitochondrial membrane potential
Species: Macaca mulatta
Database: Gene Ontology annotations
Description: Any process that stops, prevents, or reduces the frequency, rate or extent of establishment or extent of a mitochondrial membrane potential, the electric potential existing across any mitochondrial membrane arising from charges in the membrane itself and from the charges present in the media on either side of the membrane.
Identifier: GO:0010917
Synonyms: reduction of mitochondrial membrane potential
Parent terms: is a negative regulation of membrane potential; is a regulation of mitochondrial membrane potential
Aspect: biological process
Evidence codes: IEA electronic annotation

Genes annotated directly: involved in, IEA (4):
ARL6IP5, PIP5KL1, PRELID1, RNF122
